Organism: Saccharomyces cerevisiae S288C
Source: Alliance of Genome Resources disease annotations
Evidence codes: IEA electronic annotation

Associated genes (1):
- SIF2 (Sif2p): implicated via orthology, IEA based on TBL1XR1 (Hsa), Tbl1xr1 (Mmu)

Disease: Pierpont syndrome
An autosomal dominant intellectual developmental disorder that is characterized by distinctive facial characteristics, especially when smiling, plantar fat pads, and other limb anomalies and that has material basis in heterozygous mutation in the TBL1XR1 gene on chromosome 3q26.
Identifier: DOID:0081362
Synonyms: Plantar lipomatosis-facial dysmorphism-developmental delay syndrome; Plantar lipomatosis, unusual facies, and developmental delay; Plantar lipomatosis-unusual facies-developmental delay syndrome; PRPTS
Parent terms: is a autosomal dominant intellectual developmental disorder; is a syndrome; is a lipomatosis; is a Facies; is a Developmental Disabilities
